PMC5113843 F3
Homo sapiens, Enrichr library PFOCR Pathways 2023

Study: PMC5113843
Set type: genes read from a pathway figure of a published paper
Resource: https://pfocr.wikipathways.org/

Genes (11):
- APRT (adenine phosphoribosyltransferase)
- G6PD (glucose-6-phosphate dehydrogenase)
- G6PDX
- GAPDH (glyceraldehyde-3-phosphate dehydrogenase)
- GAPDH-PS15
- GPI (glucose-6-phosphate isomerase)
- PGLS (6-phosphogluconolactonase)
- PIGQ (phosphatidylinositol glycan anchor biosynthesis class Q)
- RPE (ribulose-5-phosphate-3-epimerase)
- RPIA (ribose 5-phosphate isomerase A)
- TKT (transketolase)
